# [acyl-carrier-protein] S-malonyltransferase activity

Organism: Xenopus tropicalis
Source: Gene Ontology annotations
Aspect: molecular function
Evidence codes: IEA electronic annotation

Catalysis of the reaction: malonyl-CoA + [acyl-carrier protein] = CoA + malonyl-[acyl-carrier protein].

Genes annotated directly (2):
- fasn (fatty acid synthase): enables, IEA
- mcat (malonyl-CoA-acyl carrier protein transacylase): enables, IEA

Identifier: GO:0004314
Synonyms: [acyl-carrier protein] S-malonyltransferase activity; ACP S-malonyltransferase activity
Parent terms: is a S-malonyltransferase activity
